prostate gland hyperplasia
Mus musculus, Mouse Genome Informatics, Mammalian Phenotype annotations of single-gene genotypes

increase in the number of normal cells in normal arrangement in the prostate gland, typically resulting in increased size

Identifier: MP:0000659
Synonyms: hyperplastic prostate gland
Parent terms: is a enlarged prostate gland

Genes whose perturbation gives this phenotype (5):
- Cyp19a1 (cytochrome P450, family 19, subfamily a, polypeptide 1): Cyp19a1<tm1Esi>/Cyp19a1<tm1Esi> PMID:11356695
- Elac2 (elaC ribonuclease Z 2): Elac2<em1Afi>/Elac2<em1Afi> PMID:37093546
- Scrib (scribbled planar cell polarity): Scrib<tm1.2Phum>/Scrib<+> PMID:21965329
- Tmprss11a (transmembrane protease, serine 11a): Tmprss11a<tm1Dgen>/Tmprss11a<tm1Dgen> PMID:21853097
- Wdr77 (WD repeat domain 77): Wdr77<tm1Zwan>/Wdr77<+> PMID:17032745
